Organism: Homo sapiens
Source: Harmonizome

CDKN1A, MTOR, TP53 (PMC2984599__F1; TP53 levels determine whether CDKN1A will orchestrate irreversible senescence or quiescence (Pathway Figure Optical Character Recognition, ))
ATMIN, COMP, EGF, TRA (PMC3076854__F2; Global transcriptome analysis reveals CB1R-dependent, PHX-induced up-regulation of key cell-cycle proteins (Pathway Figure Optical Character Recognition, ))
AIM2, CXCL10, IL33, IRF7, POLL (PMC3236216__F5; Distinct Peripheral Blood RNA Responses to Salmonella in Pigs Differing in Salmonella Shedding Levels: Intersection of IFNG, TLR and miRNA Pathways (Pathway Figure Optical Character Recognition, ))
ASIP, CDH1, CRB1, ESAM, L1CAM, PATJ (PMC3032036__F10; The paracellular pathway in vertebrates and insects (Pathway Figure Optical Character Recognition, ))
AR, MMUT, SRC (PMC2574839__F1; Therapeutic targets of the AR pathway (Pathway Figure Optical Character Recognition, ))
CAP2, FADD, TRADD, TRAF2 (PMC3101816__F1; The central role of cIAP1 in NFKB signalling and programmed cell death (Pathway Figure Optical Character Recognition, ))
DPH1, DPH2, DPH3, DPH5 (PMC3049195__F1; Proposed diphthamide biosynthesis pathway (Pathway Figure Optical Character Recognition, ))
ALAD, CPO, UROD, UROS (PMC2703803__F1; The Heme Biosynthetic Pathway of the Obligate Wolbachia Endosymbiont of Brugia malayi as a Potential Anti-filarial Drug Target (Pathway Figure Optical Character Recognition, ))
BAX, BRAF, GRB2, SHE (PMC2696318__F1; ROLES OF THE RAF/MEK/ERK PATHWAY IN CELL GROWTH, MALIGNANT TRANSFORMATION AND DRUG RESISTANCE (Pathway Figure Optical Character Recognition, ))
MOS, MYT1, WEE1 (PMC316360__F6; Interphase/S phase omission between the two meiotic divisions (Pathway Figure Optical Character Recognition, ))
FOXP3, LAT, LCK, ORAI1 (PMC2696553__F1; Store-operated Ca2+ entry in T cells (Pathway Figure Optical Character Recognition, ))
AHR, GSK3B, RELA (PMC2757549__F6; Diagram depicting the inhibitory and activating effects of OSU-A9 on the Akt-NFKB signaling axis and stress response signaling, respectively (Pathway Figure Optical Character Recognition, ))
EGF, IGF1, MTOR, PTEN, TSC1, TSC2 (PMC2886325__F3; PI3K-Akt-mTOR pathway and cross-talk with other signaling cascades: (Ras/Raf/MAPK and BCR-ABL) (Pathway Figure Optical Character Recognition, ))
EGR1, STIM1, WT1 (PMC3225028__F2; WT1/EGR1-mediated Control of STIM1 Expression and Function in Cancer Cells (Pathway Figure Optical Character Recognition, ))
APC, GSK3A, LEF1 (PMC2928541__F2; Wnt signaling pathway (Pathway Figure Optical Character Recognition, ))
HSPB1, OTP, PPARA (PMC2848014__F8; Proteomics Reveals Novel Oxidative and Glycolytic Mechanisms in Type 1 Diabetic Patients' Skin Which Are Normalized by Kidney-Pancreas Transplantation (Pathway Figure Optical Character Recognition, ))
BCR, CD22, CSK, LYN, PAG1 (PMC2686461__F1; BCR signaling pathway (Pathway Figure Optical Character Recognition, ))
APC, DOCK2, EGFR, PAK1, PTEN, PVR (PMC2924648__F3; Directed cell migration (Pathway Figure Optical Character Recognition, ))
CD44, ECD, FADD, FAS, CILK1, MTOR (PMC3038050__F1; Mechanisms by which CD44 can modulate cell death (Pathway Figure Optical Character Recognition, ))
ATF1, BRAF, SRF (PMC2474943__F3; Points of action of flavonoids within ERK pathway (Pathway Figure Optical Character Recognition, ))
CDC34, LRG1, SDS (PMC1698636__F6; F igure 6.– (Pathway Figure Optical Character Recognition, ))
ATM, ATR, POT1 (PMC2819049__F3; Different components of shelterin are dedicated to different aspects of the end-protection problem (Pathway Figure Optical Character Recognition, ))
APC, DCX, GC, PTEN (PMC3222852__F2; GSK3 is a key regulator of axon growth and branching (Pathway Figure Optical Character Recognition, ))
PDK1, PIN4, PTEN (PMC1829419__F4; Hypothetical regulatory network influencing honeybee pollen foraging behavior modulated by insulin-like signaling and its effects on ovarian development (Pathway Figure Optical Character Recognition, ))
EGFR, LINGO1, MAG, RHO (PMC2259386__F1; Prototypical myelin-derived neurite growth inhibitors, their receptors and intracellular signaling pathway (Pathway Figure Optical Character Recognition, ))
CAT, IL4, IL4R, LAT (PMC2954288__F10; Hypothetical model for SWAP-70 function in mast cell FcERI signaling (Pathway Figure Optical Character Recognition, ))
BARD1, BRCA1, MCM7, PTEN (PMC2734563__F2; Possible mechanisms of UbcH7 regulation of Chk1 levels sand S phase (Pathway Figure Optical Character Recognition, ))
BAX, MDM2, PCNA (PMC1774670__F6; P53 pathway (Pathway Figure Optical Character Recognition, ))
APC, GSK3B, POP1 (PMC316921__F6; Wnt signaling in the early C. elegans embryo (Pathway Figure Optical Character Recognition, ))
BDNF, GRB2, NONO (PMC2435382__F11; Hypothetical scheme illustrates the putative intracellular signaling cascades serving as the context for the data collected in the current study (Pathway Figure Optical Character Recognition, ))

Collection: PFOCR Pathway Figure Associations 2023
